mitotic G1 DNA damage checkpoint signaling
Candida parapsilosis CDC317, Gene Ontology annotations

A signal transduction process that contributes to a mitotic cell cycle G1/S transition DNA damage checkpoint.

Identifier: GO:0031571
Synonyms: intracellular signal transduction involved in G1 DNA damage checkpoint; intracellular signal transduction involved in G1/S DNA damage checkpoint; intracellular signal transduction pathway involved in G1 DNA damage checkpoint; intracellular signal transduction pathway involved in G1/S DNA damage checkpoint; intracellular signaling cascade involved in G1 DNA damage checkpoint; intracellular signaling cascade involved in G1/S DNA damage checkpoint
Parent terms: is a mitotic DNA damage checkpoint signaling; is a mitotic G1/S transition checkpoint signaling
Aspect: biological process
Evidence codes: IEA electronic annotation

Genes annotated directly (2):
- GCN2 (serine/threonine-protein kinase): acts upstream of or within, IEA
- GCN1 (Gcn1p): acts upstream of or within, IEA
